# increased sebaceous gland tumor incidence

Organism: Mus musculus
Source: Mouse Genome Informatics, Mammalian Phenotype annotations of single-gene genotypes

greater than the expected number of neoplams in the sebaceous gland occurring in a specific population in a given time period

Genes whose perturbation gives this phenotype (1):
- Abraxas2 (BRISC complex subunit): Abraxas2<tm1.2Bwng>/Abraxas2<tm1.2Bwng> PMID:28860160

Further genes annotated to more specific terms (2):
- Cdkn1a (cyclin dependent kinase inhibitor 1A)
- Ppard (peroxisome proliferator activator receptor delta)

Identifier: MP:0013374
Synonyms: increased sebaceous gland tumour incidence
Parent terms: is a abnormal sebaceous gland morphology; is a increased gland tumor incidence
Child terms with annotated genes: increased sebaceous gland adenoma incidence (2)
